# cupric ion binding

Organism: Rattus norvegicus
Source: Gene Ontology annotations
Aspect: molecular function
Evidence codes: IEA electronic annotation; ISO sequence orthology; ISS sequence or structural similarity

Binding to a cupric ion, copper(2+).

Genes annotated directly (4):
- Muc2 (mucin 2, oligomeric mucus/gel-forming): enables, ISS; ISO
- Park7 (Parkinsonism associated deglycase): enables, ISS; ISO
- Prnp (prion protein): enables, IEA; ISO
- Sumf1 (sulfatase modifying factor 1): enables, IEA

Identifier: GO:1903135
Synonyms: copper(2+)binding; Cu(2+) binding; Cu(II) binding
Parent terms: is a copper ion binding
